MP:0001307 fused cornea and lens
Mus musculus, Enrichr library MGI Mammalian Phenotype 2017

Set type: genes associated with a phenotype

Genes (9):
Agap1, Egfr, Myo10, Pax6, Pfn1, Pitx3, Pxdn, Tgfb2, Zbtb4
